Organism: Homo sapiens
Source: ChEA3, ARCHS4 co-expression library
Content: the 300 genes whose expression follows the factor's most closely across public RNA-seq samples

Co-expressed genes (300):
RPE, HAND2, PCOLCE, PHOX2A, DDR2, TWIST2, PRRT4, ADGRA2, RGS5, MARCHF11, PRRX1, CLMP, SLIT3, PRRX2, MXRA8, EMILIN1, COL6A1, COL6A2, PDGFRB, CD248, MMP2, LOXL1, FSTL1, CDH11, SCARF2,
MRC2, VASN, EFEMP2, SNAI2, COL1A1, TIMP2, SERPINH1, NFATC4, RCN3, FKBP9, FBLN2, ZC3H14, FRMD6, CALU, LOX, FBN1, FKBP10, MRGPRF, ALDH1L2, COL1A2, TMEM119, COL6A3, TLX2, SLC6A2, MRPL48,
SYDE1, TBX3, EHD2, UNC5B, ANTXR1, PCDH18, TBX18, PHOX2B, CAVIN1, COL5A1, CKAP4, GPX8, FOXD1, LAMC1, SPINT5P, VEGFC, ADAM33, LGALS1, PARVA, COL16A1, CAV1, SPARC, PXDN, SHOX2, KANK2,
LAMB1, EDNRA, PLEKHA4, COL12A1, TRAM2, FERMT2, LAMA4, NID1, CALD1, PRSS12, CTSK, FBLN5, WNT5A, CCDC80, LAMB2, GREM1, RECK, KIF26A, EXT1, PTK7, FN1, ADAMTSL1, THBS2, THY1, KIRREL1,
P3H3, SH3PXD2A, MXRA5, ADAMTS2, FAM114A1, COL5A2, LOXL2, PSKH1, FOXL1, WNT5B, DLC1, RBMS3, OSR2, CREB3L1, ANGPTL2, TNC, CYTH3, DCN, EVC, SEPTIN11, TPM4, GAS1, ITGBL1, COL3A1, MXRA7,
MMP14, NID2, ACKR4, CEMIP, LPAR1, BMP1, MARVELD1, SIX1, SULF1, C1R, COPZ2, TEAD1, CYGB, IGFBP4, ABL1, NNMT, GLIS1, AEBP1, TGFBI, FSCN1, FZD2, GNG12, CTHRC1, LZTS2, LTBP1,
CLIC4, FOXC2, DBH, SHD, MYO1C, PODN, BGN, TWSG1, PHLDA3, PTX3, CYBRD1, FHL2, NGF, MFAP4, LUM, CRIM1, VIM, HOXD9, SH3RF3, GAS6, DKK2, HDLBP, ISLR, RET, PLOD1,
GLT8D2, PAMR1, TGFB1I1, RARG, ZNF503, TNFRSF11B, SRPX, DSEL, FBXL7, GPR176, MFAP5, HEG1, ITGB1, KDELR3, RRAS, ECM1, MYL9, AMOTL2, ADAMTS1, ADM, CCBE1, NBL1, LTBP2, CRTAP, LAMA2,
FBLN1, CDC42EP3, IGFBP6, LRP1, EPS8, LIMA1, PRR16, NT5E, MYO1B, P4HA2, ARHGEF17, CCND1, LAYN, ADAMTS5, LRRC15, PALM2AKAP2, RBMS1, C1S, CCN1, MAB21L2, ITGA11, SSC5D, PXDC1, AFAP1, GBE1,
BDKRB2, SHC1, PSG5, ARSJ, HOXC6, DOK4, ITGB5, AMOTL1, HOXA11, MKX, CNOT12, TAGLN, MSRB3, POSTN, TRIO, ALX4, MYCN, RAD23B, PLXDC1, FZD1, THBS1, CD109, PIK3R2, ACTN1, DAB2,
EVA1B, KCNK2, RAB23, KCNJ8, CPZ, EMP1, FGF7, HOXD8, ADAMTS7, COL15A1, PLAC9, PKD2, MEDAG, SELENOM, ZCCHC24, TSPAN4, VGLL3, ATOH8, SGCD, MYLK, FAM180A, GPSM1, HOXC4, CD151, CAVIN3,
BAP1, DCHS1, STC2, SEMA5A, PTPN14, WIZ, INSM2, LRRC17, MEX3D, AHRR, POGLUT3, SH3GL1, IRS1, HTRA3, TUBB6, MYOF, IGFBP7, KIF26B, UNC5C, NDST1, VEGFB, MYOG, SLC47A2, PLOD3, IL1R1

Transcription factor: TWIST1 (twist family bHLH transcription factor 1)
